Regulator (lncRNA or gene): Gm15290
Species: Homo sapiens
Database: LncTarD

Negatively regulated targets (1):
- miR-615-5p: Non-small cell lung cancer, sponge, cell proliferation(+);cell invasion(+); PMID 30287504
